Phenotype: normal rDNA copy number
Species: Schizosaccharomyces pombe
Database: PomBase single-locus phenotype annotations
Description: A physical cellular phenotype observed in the vegetative growth phase of the life cycle in which the number of ribosomal DNA (rDNA) repeats present in the rDNA arrays on chromosome III is normal (within the range in wild type cells).
Identifier: FYPO:0004824
Synonyms: normal rDNA copy number during vegetative growth; normal ribosomal DNA copy number
Parent terms: is a normal subcellular component during vegetative growth

Genes whose perturbation gives this phenotype (3):
- pfh1 (DNA repair and recombination protein): pfh1-R23 (nucleotide_mutation, quantitative PCR) PMID:25417108
- cbp1 (ARS-binding protein Cbp1): cbp1delta (deletion, quantitative PCR) PMID:40132111
- ago1 (argonaute): ago1delta (deletion, quantitative PCR) PMID:25417108
